KLHL2 (Homo sapiens): relations recorded in MSigDB transcription factor motif sets

KLHL2 has its expression controlled by FOXM1; NF1.